# ALG3-CDG

Organism: Homo sapiens
Source: Orphanet rare diseases and associated genes

A form of congenital disorders of N-linked glycosylation characterized by severe neurological involvement, including hypotonia, developmental delay, intellectual disability, postnatal microcephaly, and progressive brain and cerebellar atrophy. Epilepsy with hypsarrythmia is frequently reported. Additional features that may be observed include failure to thrive, arthrogryposis multiplex congenita (AMC), vision impairment (optic atrophy, iris coloboma) and facial dysmorphism (hypertelorism with a broad nasal bridge, large and thick ears, thin lips, micrognathia). The disease is caused by loss of function mutations of the gene ALG3 (3q27.3).

Associated genes (1):
- ALG3 (ALG3 alpha-1,3- mannosyltransferase): disease-causing germline mutation(s) (loss of function), PMID:20301507

Identifier: ORPHA:79321
Parent terms: is a Disorder of protein N-glycosylation; is a Congenital disorder of glycosylation with epilepsy as a major feature; is a Rare syndromic intellectual disability without multiple congenital anomalies/dysmorphic syndrome
